Organism: Homo sapiens
Source: Enrichr library Orphanet Augmented 2021
Set type: genes associated with a disease
Resource: http://www.orphadata.org/

Genes (106):
ABCE1, ABL2, AFF4, AHCTF1, ALK, ANKIB1, ANKRD17, AP3B1, AQR, ARCN1, ASCC3, ATP13A3, BAZ1B, BMS1, CALU, CAND1, CANX, CAPRIN1, CARS1, CDC27, CEP170, CHD4, CHD8, CKAP5, CLTC,
CNOT1, COPA, COPB1, COPB2, CPSF2, CSE1L, DDX21, DHX15, DHX9, DNM1L, DYNC1H1, ECPAS, EIF2AK4, EIF3A, EIF4G2, EMC1, EPRS1, ETF1, EXOC5, G3BP1, GARS1, GFPT1, HDLBP, HEATR1, HNRNPR,
HUWE1, IARS1, ICE1, IPO5, IPO7, KPNA4, KPNB1, KTN1, LARS1, MTREX, NAA15, NCBP1, NUP205, NUP58, NUP98, OPA1, PDS5A, POLR1A, POLR2B, PPP6R3, PRPF40A, PSMD1, QSER1, RAB3GAP1, RANBP2,
RARS1, RLIM, SEC23IP, SKIC3, SMARCA5, SMARCAD1, SUPT16H, TAF2, TARS1, TASOR2, TNPO1, TNPO3, TPM3, TPM4, TPR, TRIP12, UBA6, UBE3C, UBQLN1, UBR5, UGGT1, USP9X, UTP20, VCP, VIRMA,
WDR36, XPO1, XPOT, YME1L1, ZFR, ZMYM4

Gene set: Inflammatory myofibroblastic tumor ORPHA:178342
